# PMC3355540 F2

Organism: Homo sapiens
Source: Enrichr library PFOCR Pathways 2023
Set type: genes read from a pathway figure of a published paper
Resource: https://pfocr.wikipathways.org/

Genes (9):
CRX, NR2E1, NR2E3, OTX2, PIAS3, RORA, RORB, RXRG, SALL3

Study: PMC3355540
